# phospholipid metabolic process

Organism: Drosophila melanogaster
Source: Gene Ontology annotations
Aspect: biological process
Evidence codes: IBA biological aspect of ancestor; IC inferred by curator; IDA direct assay; IEA electronic annotation; IMP mutant phenotype; ISS sequence or structural similarity; TAS traceable author statement

The chemical reactions and pathways involving phospholipids, any lipid containing phosphoric acid as a mono- or diester.

Genes annotated directly (9):
- CG11029 (uncharacterized protein): involved in, IBA
- CG11425 (uncharacterized protein): involved in, IEA; ISS; IBA
- CG11426 (uncharacterized protein): involved in, IEA; ISS; IBA
- CG11437 (uncharacterized protein): involved in, IEA; ISS; IBA
- CG14883 (uncharacterized protein): involved in, IBA
- CG7365 (uncharacterized protein): involved in, IBA
- norpA (no receptor potential A): involved in, TAS PMID:11707492
- sws (swiss cheese): involved in, IMP PMID:25574898
- Taz (Tafazzin): involved in, IC PMID:17082194; IDA PMID:19416660; IEA

Genes annotated directly: involved in, IEA; IBA (5):
CG11438, CG12746, laza, wun, wun2

Genes annotated directly: involved in, IEA (11):
CG3009 CG42237 LPCAT frj CG30503 sPLA2 CG14507 GXIVsPLA2 nes GIIIspla2 oys

Further genes annotated to more specific terms (144):
- Gpdh1 (Glycerol-3-phosphate dehydrogenase 1)
- Uvrag (UV-resistance associated gene)
- Pmvk (Phosphomevalonate kinase)
- CG18135 (uncharacterized protein)
- CG6805 (uncharacterized protein)
- PIP5K59B (Phosphatidylinositol 4-phosphate 5-kinase 59B)
- PIG-Wb (Phosphatidylinositol glycan anchor biosynthesis class W b)
- CG6051 (uncharacterized protein)
- Mvk (Mevalonate kinase)
- Pi3K68D (Phosphatidylinositol 3-kinase 68D)
- CG5608 (uncharacterized protein)
- CG32112 (uncharacterized protein)
- PGS1 (Phosphatidylglycerophosphate synthase 1)
- PIG-U (Phosphatidylinositol glycan anchor biosynthesis class U)
- PIG-Q (Phosphatidylinositol glycan anchor biosynthesis class Q)
- Pi3K92E (Phosphatidylinositol 3-kinase 92E)
- Ttc7 (Tetratricopeptide repeat domain 7)
- CG6707 (uncharacterized protein)
- Pss (Phosphatidylserine synthase)
- Atg6 (Autophagy-related 6)
- CG15534 (uncharacterized protein)
- Pld (Phospholipase D)
- PIG-K (Phosphatidylinositol glycan anchor biosynthesis class K)
- CG2818 (uncharacterized protein)
- Gpdh3 (Glycerol-3-phosphate dehydrogenase 3)
- CG7990 (uncharacterized protein)
- Pcyt1 (Phosphocholine cytidylyltransferase 1)
- Acsl (Acyl-CoA synthetase long-chain)
- Hyccin (hyccin)
- CG11200 (uncharacterized protein)
- PIG-P (Phosphatidylinositol glycan anchor biosynthesis class P)
- Dgk (Diacyl glycerol kinase)
- CG9389 (uncharacterized protein)
- Pi3K59F (Phosphatidylinositol 3-kinase 59F)
- bbc (bb in a boxcar)
- INPP5E (Inositol polyphosphate 5-phosphatase E)
- Dolk (Dolichol kinase)
- IP3K2 (Inositol 1,4,5-triphosphate kinase 2)
- Pi3K21B (Pi3K21B)
- PIG-S (Phosphatidylinositol glycan anchor biosynthesis class S)
- 5PtaseI (Inositol polyphosphate-5-phosphatase type I)
- IP3K1 (Inositol 1,4,5-triphosphate kinase 1)
- CG2201 (uncharacterized protein)
- iPLA2-VIA (calcium-independent phospholipase A2 VIA)
- Agpat2 (1-Acylglycerol-3-phosphate O-acyltransferase 2)
- CG7840 (uncharacterized protein)
- Pcyt2 (Phosphocholine cytidylyltransferase 2)
- CG7789 (uncharacterized protein)
- CG34384 (uncharacterized protein)
- Dpm1 (Dolichyl-phosphate mannosyltransferase subunit 1)
- mino (minotaur)
- CG17027 (uncharacterized protein)
- PIG-G (Phosphatidylinositol glycan anchor biosynthesis class G)
- PIG-M (Phosphatidylinositol glycan anchor biosynthesis class M)
- eas (easily shocked)
- PIG-Wa (Phosphatidylinositol glycan anchor biosynthesis class W a)
- CG1309 (uncharacterized protein)
- CG15743 (uncharacterized protein)
- CG3942 (uncharacterized protein)
- PIG-X (Phosphatidylinositol glycan anchor biosynthesis class X)
- lama (lamina ancestor)
- Vap33 (VAMP-associated protein 33kDa)
- FIG4 (FIG4 phosphoinositide 5-phosphatase)
- Mvd (Mevalonate diphosphate decarboxylase)
- PGAP5 (Post-GPI attachment to proteins 5)
- PIG-V (Phosphatidylinositol glycan anchor biosynthesis class V)
- Mtmr6 (Myotubularin related protein 6)
- CG6790 (uncharacterized protein)
- puml (pummelig)
- Sac1 (Sac1 phosphatase)
- PIG-B (Phosphatidylinositol glycan anchor biosynthesis class B)
- PIG-F (Phosphatidylinositol glycan anchor biosynthesis class F)
- Idi (Isopentenyl-diphosphate delta isomerase)
- PGAP2 (Post-GPI attachment to proteins 2)
- PIG-L (Phosphatidylinositol glycan anchor biosynthesis class L)
- Seipin (seipin)
- CG5342 (uncharacterized protein)
- PIG-O (Phosphatidylinositol glycan anchor biosynthesis class O)
- CG3376 (uncharacterized protein)
- PTPMT1 (Protein tyrosine phosphatase, mitochondrial 1)
- Dhdds (Dehydrodolichyl diphosphate synthase subunit)
- Ip6k (Inositol hexakisphosphate kinase)
- CG11619 (uncharacterized protein)
- CLS (Cardiolipin synthase)
- CG7149 (uncharacterized protein)
- Ocrl (Oculocerebrorenal syndrome of Lowe)
- Agpat1 (1-Acylglycerol-3-phosphate O-acyltransferase 1)
- CG4907 (uncharacterized protein)
- CG3632 (uncharacterized protein)
- Cds (CDP-diacylglycerol synthase)
- sktl (skittles)
- CG13978 (uncharacterized protein)
- CG15880 (uncharacterized protein)
- Tango14 (Transport and Golgi organization 14)
- Vps15 (Vacuolar protein sorting 15)
- Pi4KIIalpha (Phosphatidylinositol 4-kinase II alpha)
- PIG-C (Phosphatidylinositol glycan anchor biosynthesis class C)
- PIP4K (Phosphatidylinositol 5-phosphate 4-kinase)
- CG9394 (uncharacterized protein)
- Dpm2 (Dolichyl-phosphate mannosyltransferase subunit 2)
- CG14411 (uncharacterized protein)
- Atg14 (Autophagy-related 14)
- CG15111 (uncharacterized protein)
- CG9784 (uncharacterized protein)
- CG5026 (uncharacterized protein)
- Pi4KIIIalpha (Phosphatidylinositol 4-kinase III alpha)
- fab1 (fab1 kinase)
- Pten (Phosphatase and tensin homolog)
- Pis (Phosphatidylinositol synthase)
- Cpes (Ceramide phosphoethanolamine synthase)
- mtm (myotubularin)
- CG42271 (uncharacterized protein)
- PIG-N (Phosphatidylinositol glycan anchor biosynthesis class N)
- Arv1 (ACAT-related protein required for viability 1)
- PGAP3 (Post-GPI attachment to proteins 3)
- SMSr (Sphingomyelin synthase related)
- Plc21C (Phospholipase C at 21C)
- sp3 (spermathreecae)
- rdgB (retinal degeneration B)
- CG9391 (uncharacterized protein)
- Dpm3 (Dolichyl-phosphate mannosyltransferase subunit 3)
- Pisd (Phosphatidylserine decarboxylase)
- Ipp (Inositol polyphosphate 1-phosphatase)
- sl (small wing)
- ry (rosy)
- Gpdh2 (Glycerol-3-phosphate dehydrogenase 2)
- CG17029 (uncharacterized protein)
- Inos (myo-inositol-1-phosphate synthase)
- Pect (Phosphoethanolamine cytidylyltransferase)
- rdgA (retinal degeneration A)
- Fpps (Farnesyl pyrophosphate synthase)
- fwd (four wheel drive)
- PIG-Z (Phosphatidylinositol glycan anchor biosynthesis class Z)
- CG33116 (uncharacterized protein)
- Mppe (Metallophosphoesterase)
- CG17026 (uncharacterized protein)
- CG33331 (uncharacterized protein)
- CG15533 (uncharacterized protein)
- PIG-A (Phosphatidylinositol glycan anchor biosynthesis class A)
- nSMase (neutral sphingomyelinase)
- PIG-H (Phosphatidylinositol glycan anchor biosynthesis class H)
- CG6962 (uncharacterized protein)
- Synj (Synaptojanin)
- CG17028 (uncharacterized protein)

Identifier: GO:0006644
Synonyms: phospholipid metabolism
Parent terms: is a lipid metabolic process; is a organophosphate metabolic process
Child terms with annotated genes: glycerophospholipid metabolic process (129); sphingomyelin metabolic process (6); phospholipid biosynthetic process (107); phospholipid catabolic process (14); farnesyl diphosphate metabolic process (1); isopentenyl diphosphate metabolic process (4); dimethylallyl diphosphate metabolic process (2)
